Organism: Homo sapiens
Source: miEAA, NPInter precursor

microRNAs (1):
hsa-mir-150

microRNA set: NONHSAG020347
